# SETBP1 human tf ARCHS4 coexpression

Organism: Homo sapiens
Source: Enrichr library ARCHS4 TFs Coexp
Set type: genes whose expression correlates most with the named gene across public RNA-seq samples
Resource: http://amp.pharm.mssm.edu/archs4

Genes (299):
ABI2, ADGRB3, ADGRL3, ADGRV1, AFF2, AKAP9, AKT3, ANK2, ANKRD12, ANKRD36, ANKRD36C, ANKRD46, APC, ARHGAP21, ARK2C, ARL10, ARMCX4, ARX, ASTN1, ASTN2, ASXL3, ATAT1, ATRX, AUTS2, BAZ2B,
BICD1, BMERB1, BOC, C18orf32, CACNA2D1, CBFA2T2, CBX5, CCDC88A, CDH2, CDK5R1, CDO1, CDON, CELF3, CELSR3, CEP15, CEP170, CHD7, CHL1, CLASP1, CORO2B, CPLANE1, CPNE4, CRMP1, CSMD2, CSRNP3,
CSTPP1, CTNNA2, CTNND2, CUX2, DAAM1, DACH1, DCHS1, DCLK1, DCLK2, DCX, DISP3, DLG2, DNAAF9, DOK5, DPYSL2, DPYSL3, DPYSL5, DRAXIN, DYNC1I2, EFR3B, ELAVL2, ELAVL4, EPM2AIP1, FABP7, FAM110B,
FAM13C, FARP1, FAT3, FAT4, FEZ1, FGD4, FNBP1L, FOXG1, FRMD4A, FSD1L, FSIP2, FUT9, FXYD6, FZD3, GARNL3, GDAP1, GDAP1L1, GLRA2, GNG2, GPM6B, GPR161, GRIA1, GRIA2, GRIA3, GRIP1,
GRM7, GSTA4, HMGCS1, HSDL1, ID4, IFT81, ILDR2, INA, INSM1, INTU, ITGB8, JAKMIP2, JPT1, KALRN, KAT6B, KBTBD6, KCND3, KCNK10, KCNT2, KIAA0408, KIAA1549, KIDINS220, KIF1B, KIF21A, KIF3A,
KIFAP3, KLF12, KLHDC8A, KLHL14, KMT2A, KMT2E, LCORL, LIPG, LRFN5, LRRC37A2, LRRC49, LRRC4C, LRRC7, LRRTM4, LSAMP, MAGED4, MAGED4B, MAGI1, MAGI2, MAP1B, MAPK10, MARCKS, MARK1, MBD5, MEIS2,
MIPOL1, MIR9-1HG, MKRN3, MLLT11, MN1, MPDZ, MPPED2, MTCL2, MTSS1, MYEF2, MYT1, MYT1L, NAP1L3, NAV1, NBEA, NCAM1, NCAN, NCKAP5, NEDD4L, NFASC, NFIA, NKAIN3, NLGN3, NME9, NOL4,
NOVA1, NPAS3, NREP, NRXN3, NSD3, NSG2, NTRK2, NTRK3, NUDT3, NXPH1, PAK3, PAK5, PBX1, PCDHA10, PCDHB2, PCLO, PDE1A, PFN2, PGAP1, PHYHIPL, PKIA, PLXNA2, PLXNA4, POGZ, POU3F2,
POU3F3, POU3F4, PPFIA2, PTN, PTPRD, PYGO1, QKI, RAB30, RALGPS1, RASAL2, RBFOX2, RCN2, REEP1, REV3L, RFX3, RGMA, RGS17, RIMKLB, RNF182, RNFT2, RO60, ROBO1, ROBO2, RP3-403A15.5, RPAP2,
RUFY2, RUFY3, RUNX1T1, SALL1, SBK1, SCHIP1, SCN3A, SEMA5B, SEPTIN3, SGCB, SGIP1, SLC16A14, SLC44A5, SLCO5A1, SNCAIP, SNTG1, SOX1, SOX11, SOX4, SOX5, SOX6, SPAG9, SRGAP1, SRGAP2B, SRGAP3,
SSBP2, ST8SIA1, ST8SIA2, STMN1, STOX2, SYNE2, SYT11, TAGLN3, TBCK, TCF12, TCF4, TENM4, TERF2IP, TIA1, TMEM178B, TMEM35A, TNKS, TNRC6B, TOX, TOX3, TP53BP1, TRIM2, TRO, TTC3, TUB,
TUBA1A, TUBB2B, TUBB3, TUT4, USP47, VANGL2, VEZT, WSB1, XKR4, XPR1, YLPM1, YPEL1, ZBTB20, ZC2HC1A, ZNF286B, ZNF292, ZNF37BP, ZNF462, ZNF471, ZNF532, ZNF536, ZNF608, ZNF704, ZNF91
